# bone morphogenesis (GO:0060349)

Organism: Homo sapiens
Source: miEAA, GO Annotations indirect mature

microRNAs (384):
hsa-miR-203a-5p, hsa-miR-6833-5p, hsa-miR-4723-3p, hsa-miR-548ae-3p, hsa-miR-7843-5p, hsa-miR-525-3p, hsa-miR-371a-5p, hsa-miR-6502-5p, hsa-miR-3912-5p, hsa-miR-2110, hsa-miR-221-3p, hsa-miR-6760-3p, hsa-miR-338-5p, hsa-miR-6740-3p, hsa-miR-7977, hsa-miR-4664-5p, hsa-miR-562, hsa-miR-548ao-3p, hsa-miR-4671-5p, hsa-miR-1-3p, hsa-miR-6849-3p, hsa-miR-4667-5p, hsa-miR-4458, hsa-miR-6735-5p, hsa-miR-1245b-3p,
hsa-miR-885-3p, hsa-miR-4260, hsa-miR-302c-5p, hsa-miR-942-5p, hsa-miR-25-5p, hsa-miR-4476, hsa-miR-6729-5p, hsa-miR-433-5p, hsa-miR-6793-5p, hsa-miR-6766-5p, hsa-miR-6505-5p, hsa-miR-548at-3p, hsa-miR-10a-3p, hsa-miR-3678-3p, hsa-miR-374b-3p, hsa-miR-302d-5p, hsa-miR-520g-3p, hsa-miR-122b-5p, hsa-miR-4656, hsa-miR-519d-3p, hsa-miR-3620-5p, hsa-miR-4760-3p, hsa-miR-548ay-3p, hsa-miR-187-5p, hsa-miR-4708-3p,
hsa-miR-5589-5p, hsa-miR-370-5p, hsa-miR-17-5p, hsa-miR-203b-3p, hsa-miR-3162-3p, hsa-miR-24-3p, hsa-miR-1908-5p, hsa-miR-6833-3p, hsa-miR-7154-5p, hsa-miR-548s, hsa-miR-653-3p, hsa-miR-6834-5p, hsa-miR-6873-3p, hsa-miR-7112-5p, hsa-miR-548aq-3p, hsa-miR-142-3p, hsa-miR-372-5p, hsa-miR-1227-5p, hsa-miR-1226-5p, hsa-miR-628-5p, hsa-miR-6876-5p, hsa-miR-6781-5p, hsa-miR-548l, hsa-miR-4435, hsa-miR-1262,
hsa-miR-4480, hsa-miR-27a-3p, hsa-miR-6817-3p, hsa-miR-433-3p, hsa-miR-548x-3p, hsa-miR-106b-5p, hsa-miR-4632-5p, hsa-miR-4265, hsa-miR-4703-5p, hsa-miR-646, hsa-miR-651-3p, hsa-miR-6507-3p, hsa-miR-4700-5p, hsa-miR-23a-3p, hsa-miR-564, hsa-miR-589-3p, hsa-miR-6516-5p, hsa-miR-744-5p, hsa-miR-548ah-3p, hsa-miR-627-3p, hsa-miR-6865-3p, hsa-miR-3196, hsa-miR-3974, hsa-miR-4433a-5p, hsa-miR-425-5p,
hsa-miR-202-3p, hsa-miR-4311, hsa-miR-2467-3p, hsa-miR-7515, hsa-miR-6879-3p, hsa-miR-629-3p, hsa-miR-497-5p, hsa-miR-6792-5p, hsa-miR-6512-3p, hsa-miR-503-5p, hsa-miR-6756-5p, hsa-miR-584-3p, hsa-miR-6867-3p, hsa-miR-3619-5p, hsa-miR-8485, hsa-miR-92a-3p, hsa-miR-4778-5p, hsa-miR-128-1-5p, hsa-miR-4524a-5p, hsa-miR-6134, hsa-miR-4648, hsa-miR-374a-5p, hsa-miR-450b-5p, hsa-miR-3151-5p, hsa-miR-6165,
hsa-miR-6776-5p, hsa-miR-1248, hsa-miR-3620-3p, hsa-miR-194-3p, hsa-miR-195-5p, hsa-miR-548n, hsa-miR-4524b-5p, hsa-miR-4283, hsa-miR-3139, hsa-let-7d-5p, hsa-miR-548ac, hsa-miR-4734, hsa-miR-4649-5p, hsa-miR-6796-3p, hsa-miR-4675, hsa-miR-449a, hsa-miR-4492, hsa-miR-149-5p, hsa-let-7f-5p, hsa-miR-103a-3p, hsa-miR-7153-5p, hsa-miR-1914-3p, hsa-miR-3529-3p, hsa-miR-9-5p, hsa-miR-1302,
hsa-miR-762, hsa-miR-29a-3p, hsa-miR-4467, hsa-miR-5697, hsa-let-7a-5p, hsa-miR-3138, hsa-let-7i-5p, hsa-miR-28-5p, hsa-miR-548v, hsa-miR-4767, hsa-miR-3148, hsa-miR-6872-5p, hsa-miR-6132, hsa-miR-4322, hsa-miR-552-3p, hsa-miR-4274, hsa-miR-4764-5p, hsa-miR-6720-5p, hsa-let-7g-5p, hsa-miR-181b-2-3p, hsa-miR-3202, hsa-miR-5002-3p, hsa-miR-6838-5p, hsa-miR-26b-5p, hsa-miR-155-5p,
hsa-miR-4713-5p, hsa-miR-4271, hsa-miR-4699-3p, hsa-miR-373-5p, hsa-miR-6734-5p, hsa-miR-6847-5p, hsa-miR-4537, hsa-miR-4296, hsa-miR-6787-5p, hsa-miR-5701, hsa-miR-6829-5p, hsa-miR-214-3p, hsa-miR-93-5p, hsa-miR-4293, hsa-miR-4747-5p, hsa-miR-5100, hsa-miR-27b-3p, hsa-miR-7113-3p, hsa-miR-3183, hsa-miR-4439, hsa-miR-340-5p, hsa-miR-4436b-3p, hsa-miR-320a-3p, hsa-miR-7107-3p, hsa-miR-302b-5p,
hsa-miR-3942-3p, hsa-miR-6851-5p, hsa-miR-1909-3p, hsa-miR-7158-3p, hsa-miR-342-5p, hsa-miR-143-3p, hsa-miR-3180-3p, hsa-miR-3136-5p, hsa-miR-140-5p, hsa-miR-766-3p, hsa-miR-6782-5p, hsa-miR-616-5p, hsa-miR-588, hsa-miR-548z, hsa-miR-374c-5p, hsa-let-7b-5p, hsa-miR-3616-3p, hsa-miR-4752, hsa-miR-4725-3p, hsa-miR-181b-3p, hsa-miR-1207-3p, hsa-miR-873-5p, hsa-miR-371b-5p, hsa-miR-4498, hsa-miR-524-3p,
hsa-miR-7-5p, hsa-miR-369-3p, hsa-miR-4651, hsa-miR-296-3p, hsa-miR-548bb-3p, hsa-miR-34a-5p, hsa-miR-6754-3p, hsa-miR-3689d, hsa-miR-548j-3p, hsa-miR-452-5p, hsa-miR-1294, hsa-miR-6814-5p, hsa-miR-6728-3p, hsa-miR-4685-3p, hsa-miR-8075, hsa-miR-423-5p, hsa-miR-140-3p, hsa-miR-4676-3p, hsa-miR-3960, hsa-miR-558, hsa-miR-608, hsa-miR-6835-5p, hsa-miR-8064, hsa-miR-6499-3p, hsa-miR-4701-3p,
hsa-miR-6879-5p, hsa-miR-4277, hsa-miR-663a, hsa-miR-664b-5p, hsa-miR-631, hsa-miR-3147, hsa-miR-4743-3p, hsa-miR-4298, hsa-miR-16-5p, hsa-miR-6847-3p, hsa-miR-548aj-3p, hsa-miR-4255, hsa-miR-4721, hsa-miR-3186-3p, hsa-miR-3180, hsa-miR-3187-3p, hsa-let-7c-5p, hsa-miR-6736-5p, hsa-miR-20a-5p, hsa-miR-412-3p, hsa-miR-3973, hsa-miR-1587, hsa-miR-708-5p, hsa-miR-607, hsa-miR-7160-3p,
hsa-miR-5196-5p, hsa-miR-3621, hsa-miR-19b-1-5p, hsa-miR-4768-5p, hsa-miR-6722-3p, hsa-miR-6840-3p, hsa-miR-520h, hsa-miR-185-3p, hsa-miR-3664-5p, hsa-miR-8063, hsa-miR-7110-3p, hsa-miR-3191-5p, hsa-miR-1301-5p, hsa-miR-4500, hsa-miR-548h-3p, hsa-miR-222-3p, hsa-miR-6814-3p, hsa-miR-132-3p, hsa-miR-455-3p, hsa-miR-6845-3p, hsa-miR-6753-3p, hsa-miR-4287, hsa-miR-767-3p, hsa-miR-3908, hsa-miR-15a-5p,
hsa-miR-4698, hsa-miR-5588-3p, hsa-miR-98-5p, hsa-miR-8060, hsa-miR-146b-5p, hsa-miR-146a-5p, hsa-miR-4282, hsa-miR-1205, hsa-miR-92b-3p, hsa-miR-6826-5p, hsa-miR-486-3p, hsa-miR-6836-5p, hsa-miR-4800-5p, hsa-miR-8089, hsa-miR-196a-5p, hsa-miR-557, hsa-miR-4425, hsa-miR-100-5p, hsa-miR-3680-3p, hsa-miR-4693-3p, hsa-miR-4701-5p, hsa-miR-761, hsa-miR-125b-5p, hsa-miR-4462, hsa-miR-34c-5p,
hsa-miR-6738-5p, hsa-miR-9500, hsa-miR-23b-5p, hsa-miR-4710, hsa-miR-335-5p, hsa-miR-3154, hsa-miR-128-2-5p, hsa-let-7e-5p, hsa-miR-6837-3p, hsa-miR-449b-5p, hsa-miR-484, hsa-miR-3119, hsa-miR-6770-5p, hsa-miR-943, hsa-miR-5194, hsa-miR-7151-3p, hsa-miR-193a-5p, hsa-miR-590-3p, hsa-miR-3184-5p, hsa-miR-6809-3p, hsa-miR-4420, hsa-miR-23a-5p, hsa-miR-186-5p, hsa-miR-20b-5p, hsa-miR-99a-5p,
hsa-miR-424-5p, hsa-miR-127-3p, hsa-miR-15b-5p, hsa-miR-6816-5p, hsa-miR-4741, hsa-miR-6895-5p, hsa-miR-4469, hsa-miR-8072, hsa-miR-125a-3p, hsa-miR-3940-3p, hsa-miR-4489, hsa-miR-5002-5p, hsa-miR-6780b-5p, hsa-miR-6081, hsa-miR-711, hsa-miR-6820-5p, hsa-miR-548d-3p, hsa-miR-375-3p, hsa-miR-3671, hsa-miR-655-3p, hsa-miR-5001-5p, hsa-miR-936, hsa-miR-3942-5p, hsa-miR-3143, hsa-miR-548am-3p,
hsa-miR-3670, hsa-miR-6769b-3p, hsa-miR-152-3p, hsa-miR-4433b-5p, hsa-miR-6853-5p, hsa-miR-3661, hsa-miR-892c-3p, hsa-miR-7111-3p, hsa-miR-507
